Kinase: TIE1 (tyrosine kinase with immunoglobulin like and EGF like domains 1)
Species: Homo sapiens
Database: KEA3, STRING.bind library
Content: physical partners from STRING

Interacting proteins (42):
- ANG (angiogenin)
- ANGPT2 (angiopoietin 2)
- ANOS1 (anosmin 1)
- CBL (Cbl proto-oncogene)
- CBLB (Cbl proto-oncogene B)
- CBLC (Cbl proto-oncogene C)
- DOK2 (docking protein 2)
- ENTHD1 (ENTH domain containing 1)
- EPN1 (epsin 1)
- EPN2 (epsin 2)
- EPN3 (epsin 3)
- FLRT3 (fibronectin leucine rich transmembrane protein 3)
- GRAP (GRB2 related adaptor protein)
- GRAP2 (GRB2 related adaptor protein 2)
- GRAPL (GRB2 related adaptor protein like)
- GRB2 (growth factor receptor bound protein 2)
- GRB7 (growth factor receptor bound protein 7)
- INSR (insulin receptor)
- INSRR (insulin receptor related receptor)
- KL (klotho)
- KLB (klotho beta)
- LCT (lactase)
- LCTL (lactase like)
- LRRK1 (leucine rich repeat kinase 1)
- LRRK2 (leucine rich repeat kinase 2)
- NCK1 (NCK adaptor protein 1)
- NCK2 (NCK adaptor protein 2)
- NRP1 (neuropilin 1)
- PDGFA (platelet derived growth factor subunit A)
- PDGFB (platelet derived growth factor subunit B)
- PIK3R1 (phosphoinositide-3-kinase regulatory subunit 1)
- PLCG1 (phospholipase C gamma 1)
- PLCG2 (phospholipase C gamma 2)
- PTPRQ (protein tyrosine phosphatase receptor type Q)
- RPS27A (ribosomal protein S27a)
- SHC1 (SHC adaptor protein 1)
- SHC2 (SHC adaptor protein 2)
- SHC3 (SHC adaptor protein 3)
- SHC4 (SHC adaptor protein 4)
- TEK (TEK receptor tyrosine kinase)
- VEGFA (vascular endothelial growth factor A)
- VEGFC (vascular endothelial growth factor C)
